microRNA set: actin crosslink formation
Species: Homo sapiens
Database: miEAA, miRPathDB GO Biological process mature

microRNAs (2):
- hsa-miR-1-3p
- hsa-miR-218-5p
